Organism: Homo sapiens
Source: KEA3, Cheng.PPI library
Content: binding partners compiled by Cheng and colleagues

Interacting proteins (81):
ABL1, ABL2, ARRB1, ATIC, BRCA1, BTK, CCR1, CCR5, CSF2RB, CSF3R, CXCR4, EIF2AK2, ELF3, ELP2, ERBB2, FER, FES, GCDH, GHR, GRB2, H3-4, IFNAR1, IFNAR2, IFNGR1, IGF1R,
IL10RA, IL21R, IL27RA, IL2RB, IL2RG, IL3RA, IL4R, IL5RA, IL6R, IL6ST, IL7R, IL9R, INPP5D, INSR, IRS1, IRS2, JAK3, JAKMIP1, MDK, OSMR, PDGFRA, PDGFRB, PIK3R1, PLA2G4A, PLAUR,
PLCG2, PRKCA, PRKCZ, PRMT5, PTK2B, PTPN11, PTPN2, PTPN6, PTPRC, RACK1, RAF1, SH2B2, SHB, SIRT1, SOCS1, SOCS3, STAM, STAM2, STAT1, STAT2, STAT3, STAT5A, STAT5B, STAT6, SYK,
TCF4, TEC, TIRAP, TNFRSF1A, TSHR, TYK2

Kinase: JAK1 (Janus kinase 1)
